GOBP_METABOLITE_REPAIR
Homo sapiens, MSigDB 2026.2.Hs, GO biological process

metabolite repair

Exact source: GO:0110051

Members (9):
ADK, AUH, CLYBL, MAPDA, NAXD, NAXE, PGP, SUCLA2, SUCLG1
